Organism: Mus musculus
Source: miEAA, miRWalk GO mature

microRNAs (4):
- mmu-miR-181a-5p
- mmu-miR-223-3p
- mmu-miR-324-3p
- mmu-miR-7b-5p

microRNA set: GO0022007 convergent extension involved in neural plate elongation
